Gene list: nmnat2
Organism: Homo sapiens
Source: Harmonizome dataset GeneRIF Biological Term Annotations
Set type: biological term
Association: gene-biological term associations from literature-supported statements describing functions of genes
Measurement: association by literature curation
nicotinamide nucleotide adenylyltransferase 2. This gene product belongs to the nicotinamide mononucleotide adenylyltransferase (NMNAT) enzyme family, members of which catalyze an essential step in NAD (NADP) biosynthetic pathway. Unlike the other human family member, which is localized to the nucleus, and is ubiquitously expressed; this enzyme is cytoplasmic, and is predominantly expressed in the brain. Two transcript variants encoding different isoforms have been found for this gene. [provided by RefSeq, Jul 2008] (NCBI Entrez Gene Database, 23057)

Genes (4):
NMNAT1, NMNAT3, NMNAT2, CREB1
